Organism: Homo sapiens
Source: Probes & Drugs

Targets (4):
- CCNE1 (cyclin E1): cellular pActivity 6.53
- CDK2 (cyclin dependent kinase 2): cellular pActivity 6.53
- CDK3 (cyclin dependent kinase 3): cellular pActivity 6.91
- GRK2 (G protein-coupled receptor kinase 2): cellular pActivity 8.03

Compound: PD081909
